microRNA set: retromer complex binding (GO:1905394)
Species: Homo sapiens
Database: miEAA, GO Annotations indirect mature

microRNAs (212):
hsa-miR-6127, hsa-miR-6848-3p, hsa-miR-5580-5p, hsa-miR-1273c, hsa-miR-6797-5p, hsa-miR-149-5p, hsa-miR-548j-3p, hsa-miR-3612, hsa-miR-4516, hsa-miR-5186, hsa-miR-6499-3p, hsa-miR-1178-5p, hsa-miR-6089, hsa-miR-412-3p, hsa-miR-548bb-3p, hsa-miR-6881-5p, hsa-miR-20b-5p, hsa-miR-548aq-3p, hsa-miR-548x-3p, hsa-miR-6828-5p, hsa-miR-335-5p, hsa-miR-30a-5p, hsa-miR-106b-5p, hsa-miR-4779, hsa-miR-676-3p,
hsa-miR-301a-3p, hsa-miR-1247-3p, hsa-miR-4437, hsa-miR-377-3p, hsa-miR-222-3p, hsa-miR-370-3p, hsa-miR-548ae-3p, hsa-miR-376a-3p, hsa-miR-6748-5p, hsa-miR-4728-5p, hsa-miR-548d-3p, hsa-miR-1249-5p, hsa-miR-4252, hsa-miR-548ao-3p, hsa-miR-3679-3p, hsa-miR-6893-3p, hsa-miR-6733-5p, hsa-miR-3124-5p, hsa-miR-6129, hsa-miR-4480, hsa-miR-6750-5p, hsa-miR-4647, hsa-miR-3652, hsa-miR-6891-5p, hsa-miR-26b-5p,
hsa-miR-3153, hsa-miR-6783-5p, hsa-miR-6079, hsa-miR-545-5p, hsa-miR-4512, hsa-miR-7151-3p, hsa-miR-4742-3p, hsa-miR-6877-5p, hsa-miR-301b-3p, hsa-miR-214-5p, hsa-miR-7977, hsa-miR-5590-5p, hsa-miR-1910-3p, hsa-miR-96-3p, hsa-miR-6779-3p, hsa-miR-493-5p, hsa-miR-3667-5p, hsa-miR-6817-5p, hsa-miR-4446-5p, hsa-miR-4434, hsa-miR-5195-3p, hsa-miR-591, hsa-miR-2681-3p, hsa-miR-612, hsa-miR-6895-5p,
hsa-miR-20a-5p, hsa-miR-6785-5p, hsa-miR-3187-5p, hsa-miR-5703, hsa-miR-181a-5p, hsa-miR-181c-5p, hsa-miR-1271-5p, hsa-miR-1276, hsa-miR-5008-5p, hsa-miR-657, hsa-miR-519b-3p, hsa-miR-5189-5p, hsa-miR-548ac, hsa-miR-361-3p, hsa-miR-383-3p, hsa-miR-7114-5p, hsa-miR-181b-5p, hsa-miR-6715b-3p, hsa-miR-484, hsa-miR-329-5p, hsa-miR-598-3p, hsa-miR-6759-5p, hsa-miR-6502-3p, hsa-miR-106a-3p, hsa-miR-130a-3p,
hsa-miR-27a-3p, hsa-miR-6835-5p, hsa-miR-155-5p, hsa-miR-5680, hsa-miR-4711-5p, hsa-miR-3173-3p, hsa-miR-190a-3p, hsa-miR-377-5p, hsa-miR-561-5p, hsa-miR-125b-5p, hsa-miR-429, hsa-miR-1296-5p, hsa-miR-451b, hsa-miR-200c-3p, hsa-miR-3159, hsa-miR-106a-5p, hsa-miR-4739, hsa-miR-6811-3p, hsa-miR-490-3p, hsa-miR-548aj-3p, hsa-miR-4257, hsa-miR-519a-3p, hsa-miR-6514-3p, hsa-miR-9-5p, hsa-miR-6083,
hsa-miR-6822-5p, hsa-miR-6847-5p, hsa-miR-324-3p, hsa-miR-3614-3p, hsa-miR-4430, hsa-miR-5584-5p, hsa-miR-8485, hsa-miR-6843-3p, hsa-miR-299-3p, hsa-miR-16-5p, hsa-miR-671-5p, hsa-miR-548am-3p, hsa-miR-4756-3p, hsa-miR-4724-5p, hsa-miR-6130, hsa-miR-526b-3p, hsa-miR-130b-3p, hsa-miR-5681a, hsa-miR-3683, hsa-miR-149-3p, hsa-miR-3120-3p, hsa-miR-6883-5p, hsa-miR-564, hsa-miR-6511a-5p, hsa-miR-4756-5p,
hsa-miR-1185-5p, hsa-miR-218-5p, hsa-miR-204-5p, hsa-miR-128-3p, hsa-miR-4426, hsa-miR-551b-5p, hsa-miR-6777-3p, hsa-miR-208b-3p, hsa-miR-1321, hsa-miR-6715a-3p, hsa-miR-1323, hsa-miR-4662b, hsa-miR-4684-5p, hsa-miR-4295, hsa-miR-93-5p, hsa-miR-6830-5p, hsa-miR-650, hsa-miR-499a-5p, hsa-miR-548h-3p, hsa-miR-145-5p, hsa-miR-519d-3p, hsa-miR-454-3p, hsa-miR-17-5p, hsa-miR-6860, hsa-miR-423-3p,
hsa-miR-4537, hsa-miR-4510, hsa-miR-181d-5p, hsa-miR-3666, hsa-miR-375-3p, hsa-miR-7847-3p, hsa-miR-3663-5p, hsa-miR-519c-3p, hsa-miR-6133, hsa-miR-4769-3p, hsa-miR-4284, hsa-miR-211-5p, hsa-miR-6086, hsa-miR-342-3p, hsa-miR-649, hsa-miR-5694, hsa-miR-1827, hsa-miR-1285-3p, hsa-miR-548z, hsa-miR-6739-5p, hsa-miR-24-3p, hsa-miR-548ah-3p, hsa-miR-4531, hsa-miR-655-5p, hsa-miR-6882-3p,
hsa-miR-208a-3p, hsa-miR-6847-3p, hsa-miR-6793-5p, hsa-miR-4719, hsa-miR-548o-3p, hsa-miR-2355-3p, hsa-miR-6516-5p, hsa-miR-3146, hsa-miR-200b-3p, hsa-miR-34a-5p, hsa-miR-455-3p, hsa-miR-548m
